GO term: negative regulation of ATPase-coupled calcium transmembrane transporter activity
Species: Homo sapiens
Database: Gene Ontology annotations
Description: Any process that stops, prevents or reduces the frequency, rate or extent of an ATPase-coupled calcium transmembrane transporter activity.
Identifier: GO:1901895
Synonyms: down regulation of ATP phosphohydrolase (Ca2+-transporting); down regulation of Ca(2+)-transporting ATPase activity; down regulation of Ca2+-pumping ATPase activity; down regulation of Ca2+-transporting ATPase activity; down regulation of calcium transporting ATPase activity; down regulation of calcium-transporting ATPase activity
Parent terms: is a negative regulation of ATP-dependent activity; is a negative regulation of calcium ion transmembrane transporter activity; is a regulation of ATPase-coupled calcium transmembrane transporter activity
Aspect: biological process
Evidence codes: IDA direct assay

Genes annotated directly (3):
- TLR9 (toll like receptor 9): involved in, IDA PMID:24610369
- SLN (sarcolipin): involved in, IDA PMID:28890335
- PLN (phospholamban): involved in, IDA PMID:26673394; IDA PMID:28890335

Complexes and other annotated entities (1):
- Cardiac phospholamban complex: involved in, IDA PMID:26673394
